Module: nuclear pore complex (mitosis) (M106.1)
Species: Homo sapiens
Database: Blood transcription modules (Li and others, 2014)

Genes (11):
- CCNH (cyclin H)
- GTF2H1 (general transcription factor IIH subunit 1)
- NUP107 (nucleoporin 107)
- NUP133 (nucleoporin 133)
- NUP160 (nucleoporin 160)
- NUP37 (nucleoporin 37)
- NUP43 (nucleoporin 43)
- NUP85 (nucleoporin 85)
- SEH1L (SEH1 like nucleoporin)
- SLBP (stem-loop histone mRNA binding protein)
- SMC1A (structural maintenance of chromosomes 1A)
